GO term: COPII-coated vesicle cargo loading
Species: Candida albicans SC5314
Database: Gene Ontology annotations
Description: The formation of a macromolecular complex between the COPII coat proteins and proteins and/or lipoproteins that are going to be transported by the COPII vesicle to the Golgi.
Identifier: GO:0090110
Synonyms: cargo loading into COPII vesicle; cargo loading into COPII-coated vesicle; cargo selection into COPII-coated vesicle
Parent terms: is a vesicle cargo loading; is a intracellular transport; part of COPII-coated vesicle budding
Aspect: biological process
Evidence codes: IBA biological aspect of ancestor

Genes annotated directly: involved in, IBA (6):
CAALFM_C302080WA SEC23 PGA63 CAALFM_C203410WA CAALFM_C701660CA SEC24
